protein targeting to membrane
Caenorhabditis elegans, Gene Ontology annotations

The process of directing proteins towards a membrane, usually using signals contained within the protein.

Identifier: GO:0006612
Synonyms: protein membrane targeting; protein-membrane targeting
Parent terms: is a protein targeting; is a establishment of protein localization to membrane
Child terms with annotated genes: cotranslational protein targeting to membrane (18); post-translational protein targeting to endoplasmic reticulum membrane (6)
Aspect: biological process
Evidence codes: IBA biological aspect of ancestor; IDA direct assay

Genes annotated directly (1):
- num-1 (Numb-related protein 1;PID domain-containing protein): involved in, IDA PMID:11134024

Genes annotated directly: involved in, IBA (20):
Y57G11C.33, vps-37, dhhc-12, dhhc-7, C01F1.6, dhhc-2, CD4.11, dhhc-1, spe-21, dhhc-4, ggtb-1, dhhc-10, dhhc-6, dhhc-11, icd-2, dhhc-9, dhhc-8, spe-10, rep-1, dhhc-3

Further genes annotated to more specific terms (21):
srpr-3, tram-1, srpa-72, sec-61.B, F25G6.8, F21D5.7, srpr-1.2, sgt-1, ZK512.4, dnj-29, sec-61.G, F44A2.13, F25G6.9, F37F2.2, srpr-2.2, trap-3, srpa-68, sec-62, sec-61.A, F38A1.8, srpr-1.1
